Organism: Homo sapiens
Source: Enrichr library BioPlex 2017
Set type: proteins that physically interact with the named protein or belong to its complex
Resource: http://bioplex.hms.harvard.edu/

Genes (58):
CCNJL, TRHDE, POMK, IGSF6, TMPRSS3, DCT, SPRING1, NCEH1, ADAM21, SCNN1D, CHST15, OPCML, HYAL3, CHST6, GXYLT1, P2RX5, OGFOD3, GAL3ST1, FUCA2, SMPD1, TMED6, WNT16, A4GALT, UST, ST3GAL2,
P2RX2, AGT, DNASE2, PLTP, CD1B, TMPRSS11B, AMIGO3, ADAM30, CHST9, FAM187B, RXYLT1, POGLUT1, SERPINA5, MPPE1, ST8SIA3, ARSG, WNT3A, LIPG, CHST8, IL27RA, NRROS, CHST14, CPA5, TOR3A, FUT9,
BRINP2, DPEP3, WNT7A, ADGRG5, GABRG2, CLEC2D, B3GNT3, CD1E

Gene set: CANX
